Organism: Homo sapiens
Source: Human Phenotype Ontology gene annotations

Genes with this phenotype in their diseases (2):
- LCK (LCK proto-oncogene, Src family tyrosine kinase): severe combined immunodeficiency due to LCK deficiency (OMIM:615758, 1/1)
- FSHR (follicle stimulating hormone receptor): Ovarian hyperstimulation syndrome (ORPHA:64739, very frequent)

Phenotype: Capillary leak
An acute phenomenon characterized by hypotension and anasarca due to the loss of plasma volume into peripheral tissues, with evidence of decreased plasma volume (hemoconcentration) and protein loss from the intravascular space (hypoalbuminemia) during acute episodes.
Identifier: HP:0030005
Synonyms: Increased capillary permeability
Parent terms: is a Abnormal capillary physiology
